Organism: Homo sapiens
Source: DisGeNET, all sources
Class: Disease or Syndrome

Score 0.1 to 0.3 (2):
TNF, PROCR

Score below 0.1, mostly text-mined (164):
G6PD, NOS2, CR1, IFNG, ABO, ICAM1, IL4, MBL2, CD36, HLA-DRB1, HP, IL10, IL13, HDGFL2, ATAD1, RBM45, HMOX1, IL12B, KIR3DL1, LTA, TLR9, OR10A4, ADCY9, ATP2B4, CD40LG,
CHI3L1, FOXO3, GEM, GYPB, IGHG3, IL1A, IL1RN, IL6, MIF, MSMB, MST1, PPARG, SELE, SOD1, TLR1, TLR2, TLR4, TLR6, ISYNA1, CMC2, TMPRSS13, LMLN, FREM3, RN7SL263P, ABCA1,
ADORA2A, ADORA2B, GRK2, AIF1, ALB, AMPD1, ANGPT1, ANGPT2, BCL6, BDNF, BSG, CA11, CD2, CD14, CRP, CYBB, DDC, DECR1, DHPS, EIF5A, ELANE, ADGRE1, FCGR2A, FCGR2B, FCGR3A,
FCGR3B, FCN2, FTH1, ACKR1, GABPA, GNB3, CXCR3, GSTP1, GSTT1, GYPA, GYPE, GZMB, HBA1, HBA2, HLA-A, HMGB1, HSPA4, DNAJB1, IFNAR1, IFNB1, IFNGR1, IL1B, IL2, IL3, CXCL8,
IL9, IL10RA, CXCL10, IRF1, KIR2DL1, KIR2DL3, LAIR1, RPSA, LGALS2, EPCAM, MXD1, MECP2, CXCL9, MIP, NFE2L2, PECAM1, ABCB1, POU2F1, MAPK1, PSMB9, PSMD7, RGS2, RNASE3, CCL3L1, CCL5,
SDC1, SLC4A1, SLC22A1, SMN1, SMN2, TAC1, TAP1, TGFB1, TPT1, VCAM1, PRRC2A, DDX39B, TP63, FCGR2C, ARHGEF2, RECQL4, RABEPK, RTN3, LANCL1, LILRB1, EBNA1BP2, IL22, IRAK4, TREM1, RHOF,
ENOSF1, MCCC1, HAMP, RNF34, USP38, KRT88P, TIRAP, IL23R, DNAJB1P1, PCSK9, ARMH1, MIR155, KIR2DS2, H3P28

Disease: Complicated malaria
UMLS: C2747816
